Organism: Mus musculus
Source: MSigDB 2026.2.Mm, GO molecular function

Members (10):
Ceacam2 Dpep1 Fcgr4 Gpaa1 Pigt Pigu Raet1d Thy1 Ulbp1 Vnn1

Gene list: GOMF_GPI_ANCHOR_BINDING
GPI anchor binding
Exact source: GO:0034235
